Organism: Mus musculus
Source: Alliance of Genome Resources curated wild-type expression
Aspect: anatomical structure

Genes expressed here (28):
- Acta2 (actin alpha 2, smooth muscle, aorta): (TS25, RNA in situ) PMID:21905163; (TS25, RNA in situ)
- Actg2 (actin, gamma 2, smooth muscle, enteric): (TS25, RNA in situ); (TS25, RNA in situ) PMID:21905163
- Axin2 (axin 2): (TS25, RNA in situ)
- Dnmt1 (DNA methyltransferase 1): (TS26, RNA in situ)
- Dnmt3a (DNA methyltransferase 3A): (TS25, RNA in situ) PMID:21905163; (TS25, RNA in situ)
- Eaf2 (ELL associated factor 2): (TS25, RNA in situ) PMID:21905163; (TS25, RNA in situ)
- Ets1 (Ets proto-oncogene 1, transcription factor): (TS25, RNA in situ)
- Fzd7 (frizzled class receptor 7): (TS25, RNA in situ)
- Itga4 (integrin alpha 4): (TS25, RNA in situ)
- Jag1 (jagged 1): (TS25, RNA in situ); (TS25, RNA in situ) PMID:21905163
- Kdm1a (lysine (K)-specific demethylase 1A): (TS25, RNA in situ)
- Pdgfrb (platelet derived growth factor receptor, beta polypeptide): (TS25, RNA in situ); (TS25, RNA in situ) PMID:21905163
- Pelo (pelota mRNA surveillance and ribosome rescue factor): (TS25, RNA in situ) PMID:21905163; (TS25, RNA in situ)
- Ptk2 (PTK2 protein tyrosine kinase 2): (TS25, RNA in situ); (TS25, RNA in situ) PMID:21905163
- Rac1 (Rac family small GTPase 1): (TS25, RNA in situ); (TS25, RNA in situ) PMID:21905163
- Rgs5 (regulator of G-protein signaling 5): (TS25, RNA in situ) PMID:21905163; (TS25, RNA in situ)
- Ror1 (receptor tyrosine kinase-like orphan receptor 1): (TS25, RNA in situ) PMID:21905163; (TS25, RNA in situ)
- Rspo2 (R-spondin 2): (TS25, RNA in situ)
- Rspo3 (R-spondin 3): (TS25, RNA in situ)
- Rspo4 (R-spondin 4): (TS25, RNA in situ)
- Snai1 (snail family zinc finger 1): (TS25, RNA in situ)
- Snai2 (snail family zinc finger 2): (TS25, RNA in situ); (TS25, RNA in situ) PMID:21905163
- Twist2 (twist basic helix-loop-helix transcription factor 2): (TS25, RNA in situ)
- Wnt2b (wingless-type MMTV integration siteWNT): (TS25, RNA in situ)
- Wnt5a (WNT family member 5A): (TS25, RNA in situ)
- Wnt5b (WNT family member 5B): (TS25, RNA in situ)
- Wnt9a (WNT family member 9A): (TS25, RNA in situ)
- Zeb2 (zinc finger E-box binding homeobox 2): (TS25, RNA in situ)

Structure: muscularis mucosa of ventral pelvic urethra of female
The muscularis mucosa of ventral pelvic urethra of female (TS:25-TS:28) is a thin, discontinuous layer comprised of wisps of smooth muscle, located between the lamina propria and the submucosa. Expresses markers of smooth muscle including ACTA2-protein and smooth muscle alpha actin (Acta2), desmin and actin.
Identifier: EMAPA:32309
Parent terms: part of mesenchymal layer of ventral pelvic urethra of female; part of muscularis mucosa of pelvic urethra of female
